Organism: Homo sapiens
Source: Harmonizome dataset DepMap CRISPR Gene Dependency
Set type: cell line
Association: gene-cell line associations by sensitivity of cell line to gene knockdown
Measurement: relative cell proliferation

Genes (375):
ZNF74, SLC7A4, HPS4, P2RX6, KLHL22, AIFM3, LZTR1, SCARF2, FOXQ1, SERPIND1, TPST2, SLK, PIP, FAM131B, HIC2, PRR15L, SALL4, RIMBP3, SUSD2, PPP6R1, NRXN1, RDX, ZBTB10, THAP7, CLCN1,
MGAM, KCNB2, C22orf15, TICAM1, MEIS2, GATA6, CCDC77, METTL8, DUSP6, CHST13, JAK1, WRAP73, FAM168B, OR9A4, HCN1, GRK3, VAMP3, ARHGEF35, KLHL12, CDH6, RDH8, MAP2K1, PRAME, TP53TG5, MMP11,
WEE2, SGSM1, TBC1D31, ATP11A, MIIP, IRS1, ZCCHC7, TAS2R5, HNRNPLL, ID2, NTN4, SYNGR4, CCDC74A, CEP44, PANX3, MKI67, MARK4, DERL3, KRTAP9-8, CCDC25, ASCC2, OR2H2, CRYBA4, ENTPD8, SPRING1,
SOX2, KCNH4, HECW2, PTGIR, PPP1R12C, EGFL8, NAA80, BRAF, MIF, SLC12A1, PBX1, DOCK7, HEPACAM, CRYBB2, PTGFRN, SLC41A1, HDAC8, SNX11, NUP42, IREB2, NECTIN1, PRSS37, TBC1D10B, C14orf180, ANKRD34C,
RIMS1, DUS3L, OR2M2, SMCO4, ADORA2A, SEPTIN12, RAG2, RNF5, UNC13A, ANO2, CH25H, DMWD, CHD3, CELA2B, PDLIM7, KDELR1, ZNF235, HOXB1, CARD9, APBB1, CLIC1, RNASEH2B, OR2A2, RGL4, VPS9D1,
KEL, WNT2B, SOD3, ITPRIP, NUP210, AJAP1, TTC7A, SPINK6, WDFY4, AAAS, STRADB, SLC44A4, STAT3, SGO2, MED15, ZSCAN5A, SMCHD1, OR6B1, OR1L3, SEPTIN9, SH2B3, TAPT1, CATSPERB, MSANTD2, STAG1,
TANC2, ARID5A, MAPK1, DRICH1, FLT3LG, SNAP29, ZYX, RSPH3, CNTN3, LHFPL5, GRIN2D, PAFAH2, ACSF3, VAV2, PODXL, OR3A1, SEMA6D, NPR2, OR11L1, KLHDC10, WNT5A, PRSS58, SCRN1, CLOCK, DDAH2,
SUPT7L, KRT72, OR1N2, DDRGK1, NUP37, CYB5R4, KIF2B, SLTM, LRRC75B, IMPG1, CACNA2D2, ASAP2, TMEM132E, SHF, AFF3, S100A3, CLIC4, COL5A1, ZNF541, STAT5A, FOXD3, UBQLN3, KAT2A, RAB2B, RAPGEF4,
NAV2, TAGLN, CPA4, OR2A25, APOA4, CNIH3, DBH, CDC42EP3, DPH5, LRRK2, TYRO3, ADGRA1, SPECC1L, TRIM22, RSRP1, CEP170B, OR5P2, PIWIL3, ZP2, NPDC1, IPO5, TAS2R40, UNC13C, DBNDD1, SPATA31A1,
TRIP6, DRD2, DLK1, PRR12, MAPRE1, PARD3, BHLHE22, SLC2A11, UBB, SLC38A8, IGSF21, HTR3B, MSMO1, CAPN15, INHA, ARRDC5, DDX19A, MPHOSPH6, PCDHB5, PRDM16, IPO4, FOXJ3, ZNF681, ERCC6L, FGF8,
OTUD7B, PROKR1, ODR4, HDAC5, SLC33A1, DMTF1, MAST3, ASH2L, THBS2, PPIL6, RABEP2, IGF1R, MNDA, SQOR, MTAP, SLC25A28, FBXO6, GAP43, RSPH14, ARF6, SORL1, MCHR2, GNG5, BLTP1, KLHL18,
GAS2L3, CALU, TADA2B, NRP2, TIGIT, MYO3B, OR2D2, SELENOI, OR5V1, KIR2DL1, CCNL2, OTUD7A, ENPP6, LSM1, ARHGEF5, CCL16, ANKRD34A, CPNE8, PARD6B, DBN1, GIT2, NAGS, OR52K1, EFR3B, C9orf152,
DPH6, CYP26C1, RASL10B, POTEM, MED13, PLEKHM2, KIF25, KIAA0825, UBXN11, CRISPLD2, GRIK4, TMEM219, OR2B11, B3GALT4, RABL2A, RCOR1, PLEKHA5, MBD3, PIAS1, ACSM6, MAN1C1, ADGRA3, DNAJC24, EXOC2, TIAL1,
DPH1, OLFML1, PPP2R2A, PHACTR2, DPH2, RNF208, VSIG4, CAMK2N1, FRMPD1, PTDSS1, UPB1, ZNF48, TET3, ZNF264, DZIP1L, MTA1, OR8B2, HTN3, ZNF280B, SLC17A3, STRIP1, LARP6, PPT2, PXDNL, GARIN5A,
OTUD3, NCS1, RCN2, SULT1A1, ZNF775, ANTXRL, AJUBA, ZNF70, ATP2B1, KEAP1, PRPH, VEZF1, CABP1, DCAKD, ACTL6B, OR10K1, PRAMEF11, OR10G9, FGF21, ZNF622, DOCK4, ADNP, SNX21, GUCD1, KIAA0753

Set: OV90
Link: https://depmap.org/portal/cell_line/ACH-000291
